Organism: Homo sapiens
Source: MSigDB 2026.2.Hs, GO biological process

Members (5):
HIF1A F2R TGFB1 PPARG MIR17

Gene list: GOBP_CONNECTIVE_TISSUE_REPLACEMENT_INVOLVED_IN_INFLAMMATORY_RESPONSE_WOUND_HEALING
connective tissue replacement involved in inflammatory response wound healing
Exact source: GO:0002248
